response to extracellular stimulus
Homo sapiens, Harmonizome dataset GO Biological Process Annotations 2015

Any process that results in a change in state or activity of a cell or an organism (in terms of movement, secretion, enzyme production, gene expression, etc.) as a result of an extracellular stimulus. (Gene Ontology, GO_0009991)

Link: http://amigo.geneontology.org/amigo/term/GO:0009991
Set type: biological process

Genes (332):
PDK2, HAT1, BHLHA15, AIF1, COL1A1, ERCC1, RALB, SST, CYP1A1, MAP1LC3B, ASNS, ADSS1, RRAGA, CEBPA, EGR1, ASCL1, ATG2A, FBXO22, GNAI2, RPS19, FOSL1, LYN, APOE, NR4A2, TSHB,
SLC16A1, EIF2AK4, ATG2B, CCL28, BCL2, BDNF, GSDMD, CDKN2B, RPTOR, GIP, ADCYAP1, BCKDHB, CLN3, WDR45, SFTPC, PRKAA1, ADORA2B, SSTR3, IL6, ADM, GCG, GPX1, SPARC, AKT1, HMOX1,
AACS, BCAS3, ATG7, GSN, SOD1, POR, SIPA1, FSTL1, GLUL, DSC2, LEP, FOXO1, OGG1, WRN, RPS6KB1, MYOD1, BCHE, PFKFB1, NTRK1, ABCG5, SLC27A4, SGIP1, TULP4, ATG4D, SERPINC1,
WNT11, ASGR1, FADS1, OPTN, APOA1, APOC3, LIPG, ABCG8, OGT, SREBF1, XBP1, CAT, TK1, GAS2L1, PICK1, TP53, GABARAPL2, BDH1, SIRT2, MAP1LC3A, GIPR, PIK3C3, GHRH, KYNU, BGLAP,
KLF10, SPHK1, OPRM1, TBC1D5, GSS, DAD1, ACTA1, RRAGB, BMP7, MYBBP1A, RNASE4, IFI16, ACAT1, MTOR, CCND1, ACADS, HFE, SLC2A1, CDKN1A, ATG14, TPH2, RRP8, SLC25A25, USP33, NOCT,
EIF2AK3, TTPA, BCL10, CYBA, TXN2, UCN3, CADPS2, CYBB, ALDH3A1, TCF7L2, COX4I1, UPP1, SLC1A2, GATM, ARSB, HMGCL, LRP6, RARA, MAP1LC3B2, PDX1, WNT2B, AQP2, NUDT1, INHBB, PCSK1N,
CPEB4, DHODH, AVPR1A, TLE5, IL4, TSPO, IGFBP2, CYP24A1, ALPL, CNR1, CYP11A1, WDR45B, LCN2, IL15, MGMT, ARSA, STAT1, RELA, ADA, MPO, RRAGC, RRAGD, TNRC6A, VGF, GCGR,
CYP17A1, SQSTM1, MAX, BMPR2, TH, AQP3, PITX2, ENSA, ACSL6, FKBP1B, AKR1C3, SLC39A4, CCKAR, DNAJC15, SIRT1, ADIPOQ, SRC, SPP1, PTEN, CTSV, ATG5, PKLR, ARG1, ELAPOR1, PDK4,
VCAM1, SLC39A5, CXCL10, EGFR, ULK2, IGF1R, NUAK2, TGFB1, MTHFR, JUN, STC2, SLC34A1, WIPI1, WNT4, G6PD, CYP27B1, ACVR1C, ULK1, LTA, ZEB1, PCSK9, GDF3, TYMS, ITGA2, NUAK1,
LDHA, HDAC6, WNT9B, UCP3, ALDH1A2, MAP1LC3C, PROX1, UGT1A1, SSTR2, AXL, ACBD5, PON1, G6PC1, GHSR, ASS1, GNPAT, CHSY1, ATG4B, PTGS2, SRD5A2, C2, FNIP1, ATG4A, ATF4, SLC18A2,
MYH13, STC1, IL1RN, AGL, FOS, P2RX7, ABCA1, DDIT3, ITGB1, ITGA6, RASGRP4, SLC6A4, TBXA2R, CPS1, CDKN2D, PPARD, AOC1, F7, ADIPOR2, TNFRSF11B, ACSL3, UCP2, UCN2, DSPP, ATG12,
NRF1, NQO1, EPO, GCK, CCL2, PIK3R4, NOD2, HSPA5, OXT, HMGCR, MDM2, TRIM25, TGFBR2, GLRX2, IGF2, SFRP1, NBR1, FOXA3, CARTPT, ZFP36, DAP, TBL2, SSTR1, OXCT1, HLCS,
PAX2, TNC, HIGD1A, HMGCS1, SOD2, PPARGC1A, PRKAA2, ICAM1, BECN1, PMAIP1, COMT, PSPH, ILRUN, OTC, ATG4C, SERPINA7, ACSL1, SKP2, GALP, WIPI2, GAS6, HSD11B2, ACSL4, SLC6A19, CD3E,
STAR, WDFY3, AHCY, SFRP2, PPARG, PTH, ALB
